Notch binding (GO:0005112)
Rattus norvegicus, miEAA, GO Annotations indirect mature

microRNAs (3):
- rno-miR-652-3p
- rno-miR-34a-5p
- rno-miR-34a-3p
